Organism: Homo sapiens
Source: miEAA, miRPathDB GO Biological process mature

microRNAs (24):
- hsa-miR-548a-5p
- hsa-miR-548ab
- hsa-miR-548ad-5p
- hsa-miR-548ae-5p
- hsa-miR-548ak
- hsa-miR-548am-5p
- hsa-miR-548ap-5p
- hsa-miR-548aq-5p
- hsa-miR-548ar-5p
- hsa-miR-548as-5p
- hsa-miR-548au-5p
- hsa-miR-548ay-5p
- hsa-miR-548b-5p
- hsa-miR-548bb-5p
- hsa-miR-548c-5p
- hsa-miR-548d-5p
- hsa-miR-548h-5p
- hsa-miR-548i
- hsa-miR-548j-5p
- hsa-miR-548o-5p
- hsa-miR-548w
- hsa-miR-548y
- hsa-miR-559
- hsa-miR-8089

microRNA set: protein localization to cell junction
